# hereditary spastic paraplegia 82

Organism: Xenopus tropicalis
Source: Alliance of Genome Resources disease annotations
Evidence codes: IEA electronic annotation

A hereditary spastic paraplegia characterized by onset in infancy of global developmental delay, significant motor impairment, and progressive spasticity mainly affecting the lower limbs that has material basis in homozygous or compound heterozygous mutation in the PCYT2 gene on chromosome 17q25.3.

Associated genes (1):
- pcyt2 (phosphate cytidylyltransferase 2, ethanolamine): implicated via orthology, IEA based on PCYT2 (Hsa)

Identifier: DOID:0112343
Synonyms: spastic paraplegia 82 autosomal recessive; SPG82
Parent terms: is a autosomal recessive disease; is a hereditary spastic paraplegia
